primary methylamine oxidase activity
Bos taurus, Gene Ontology annotations

Catalysis of the reaction: a primary methyl amine + H2O + O2 = an aldehyde + H2O2 + NH4+.

Identifier: GO:0008131
Synonyms: primary-amine:oxygen oxidoreductase (deaminating) activity
Parent terms: is a monoamine oxidase activity
Child terms with annotated genes: L-amino-acid oxidase activity (2); D-amino-acid oxidase activity (2)
Aspect: molecular function
Evidence codes: EXP inferred from experiment; IBA biological aspect of ancestor; IEA electronic annotation; ISS sequence or structural similarity

Genes annotated directly (8):
- LOC100138645 (primary amine oxidase, liver isozyme): enables, IEA
- O46406: enables, IEA; ISS
- AOC2 (amine oxidase copper containing 2): enables, IEA; IBA
- SAO (amine oxidase, copper containing 3): enables, IEA; ISS
- AOC3 (amine oxidase copper containing 3): enables, IEA; ISS PMID:9653080
- AOC1 (amine oxidase copper containing 1): enables, IEA
- MAOA (monoamine oxidase A): enables, IEA; ISS; IBA
- MAOB (monoamine oxidase B): enables, EXP PMID:8003474; IEA; IBA; ISS

Further genes annotated to more specific terms (4):
DAO DDO F1MZA0 IL4I1
